microRNA set: TORC2 complex binding (GO:1904841)
Species: Homo sapiens
Database: miEAA, GO Annotations indirect mature

microRNAs (60):
- hsa-miR-6782-5p
- hsa-miR-378j
- hsa-miR-4308
- hsa-miR-27b-3p
- hsa-miR-4510
- hsa-miR-4520-2-3p
- hsa-miR-140-3p
- hsa-miR-3126-5p
- hsa-miR-6818-5p
- hsa-miR-27a-3p
- hsa-miR-4677-5p
- hsa-miR-769-3p
- hsa-miR-6739-3p
- hsa-miR-3166
- hsa-miR-5685
- hsa-miR-4445-5p
- hsa-miR-22-5p
- hsa-miR-193b-3p
- hsa-miR-6875-3p
- hsa-miR-423-5p
- hsa-miR-3650
- hsa-miR-411-5p
- hsa-miR-6772-5p
- hsa-miR-4455
- hsa-miR-6074
- hsa-miR-6130
- hsa-miR-4316
- hsa-miR-6834-5p
- hsa-miR-671-5p
- hsa-miR-506-5p
- hsa-miR-6133
- hsa-miR-6839-5p
- hsa-miR-6875-5p
- hsa-miR-4698
- hsa-miR-4273
- hsa-miR-6127
- hsa-miR-218-5p
- hsa-miR-8076
- hsa-miR-877-5p
- hsa-miR-6129
- hsa-miR-526b-5p
- hsa-miR-4520-3p
- hsa-miR-5011-5p
- hsa-miR-4690-3p
- hsa-miR-4751
- hsa-miR-6779-3p
- hsa-miR-1224-5p
- hsa-miR-7156-5p
- hsa-miR-9500
- hsa-miR-3936
- hsa-miR-34a-5p
- hsa-miR-3692-3p
- hsa-miR-2116-5p
- hsa-miR-6828-5p
- hsa-miR-190a-3p
- hsa-miR-609
- hsa-miR-892c-5p
- hsa-miR-6809-5p
- hsa-miR-1277-5p
- hsa-miR-5004-5p
